Organism: Danio rerio
Source: Alliance of Genome Resources disease annotations
Evidence codes: IEA electronic annotation

Associated genes (1):
- ctcf (CCCTC-binding factor (zinc finger protein)): marker via orthology, IEA based on CTCF (Hsa)

Disease: childhood acute lymphocytic leukemia
An acute lymphocytic leukemia occurring during childhood.
Identifier: DOID:0080144
Synonyms: childhood acute lymphoblastic leukemia; childhood ALL
Parent terms: is a childhood leukemia; is a acute lymphoblastic leukemia
